Gene set: Defective B3GALTL causes PpS
Species: Homo sapiens
Database: Harmonizome dataset Reactome Pathways 2024
Link: https://reactome.org/PathwayBrowser/#/R-HSA-5083635
Set type: pathway
Association: protein-pathway associations from curated pathways
Measurement: association by literature curation

Genes (37):
ADAMTS16 SPON2 B3GLCT ADAMTS13 ADAMTS20 ADAMTS7 ADAMTS19 ADAMTS3 ADAMTS9 THSD7A SPON1 ADAMTSL4 ADAMTS1 ADAMTS15 SEMA5A ADAMTSL5 SEMA5B THSD7B THBS1 ADAMTSL1 ADAMTS5 ADAMTSL3 ADAMTS6 SBSPON ADAMTS17
ADAMTS10 CFP THSD1 THSD4 ADAMTS12 ADAMTS18 ADAMTS14 ADAMTS4 ADAMTS2 THBS2 ADAMTS8 ADAMTSL2
